# Nystagmus 1 congenital X- linked

Organism: Homo sapiens
Source: Enrichr library Rare Diseases AutoRIF ARCHS4 Predictions
Set type: genes associated with a disease
Resource: https://amp.pharm.mssm.edu/geneshot/

Genes (200):
AC008072.1, ACOT11, ACP4, ADAM32, ADAMTSL3, ADCY2, AKR1B15, AL023806.1, AP002962.1, APOL4, ARHGAP28, ARHGEF9, ASB3, ASPA, ASTN2, ATCAY, ATP10B, ATP9B, ATXN3, B3GAT1, BEST1, BRWD1, CACNB4, CBFA2T2, CCDC122,
CCDC125, CCDC169, CCDC171, CCDC30, CDKL5, CFAP69, CHRNB2, CLN5, CTB-60B18.10, CTD-2554C21.2, CYB5R5, CYP46A1, DDHD1, DMPK, DNASE1L2, DNM1P51, DYNAP, EFCAB3, EFCAB6, EPB41L4A, EPPIN, ERVW-1, EXOC3, EXOSC6, EYS,
FAM228B, FAM241A, FBXL2, FBXO15, FGF13, FMN1, FRK, FRRS1L, FSIP2, FZR1, GNRHR2, GPR143, GPR155, GPR161, GSTO2, HELB, HLA-L, HTN1, IGFL4, IMPG1, INO80C, INTU, IQCF3, KCNC4, KCNE4,
KCNV1, KIAA1328, KIAA2012, KIF1B, LHFPL5, LINC02898, LSAMP, MAGI2, MAP2, MAP3K12, MAST1, MBD5, MCCD1, MCF2L, MCF2L2, MFSD12, MIPOL1, MITF, MLANA, MOSPD2, MPV17L, MRNIP, MSH4, MSLNL, MTRFR,
MYLK3, MYO5A, NCAM1, NEDD4, NOPCHAP1, NT5DC3, NXNL2, ODF2L, OLA1P3, PCDHA4, PCLO, PDE6A, PGM5P2, PHACTR1, PLEKHA5, PMEL, POTEC, RABL6, RCVRN, RGR, RILPL1, RLBP1, RNF225, RNFT2, RP1-76C18.1,
RP11-10O17.1, RP11-124L9.2, RP11-153M7.3, RP11-307A17.2, RP11-455G16.1, RP11-536C10.3, RP11-749H20.3, RPAP2, RPS6KA5, RPS6KL1, SAG, SBF2, SCAND2P, SCD5, SFXN2, SHISA9, SLC22A25, SLC24A5, SLC27A1, SLC45A2, SLFN12L, SLFNL1, SMAD2, SPATA6L, SRD5A1,
SRGAP3, ST3GAL2, STARD9, SYNE2, SYT11, SZT2, TBC1D7, TCAF2, TEX9, TIGD1, TIGD5, TMEM120B, TMEM182, TMEM212, TMOD2, TPH2, TRIM41, TRIM73, TRPM1, TTC3, TTC34, TTC7B, TULP4, TYR, TYRP1,
UNC13C, UNC80, VPS53, WDPCP, WFDC1, WFIKKN1, WTIP, ZBTB8B, ZC3H11D, ZNF233, ZNF280D, ZNF37A, ZNF37BP, ZNF382, ZNF442, ZNF445, ZNF446, ZNF471, ZNF483, ZNF519, ZNF621, ZNF670-ZNF695, ZNF814, ZNF891, ZSCAN30
